Organism: Rattus norvegicus
Source: Alliance of Genome Resources disease annotations
Evidence codes: IEA electronic annotation

Associated genes (1):
- Fancf: implicated via orthology, IEA based on FANCF (Hsa)

Disease: Fanconi anemia complementation group F
A Fanconi anemia that has material basis in homozygous or compound heterozygous mutation in the FANCF gene on chromosome 11p15.
Identifier: DOID:0111088
Synonyms: FANCF; FANCF-RELATED DISORDERS
Parent terms: is a monogenic disease; is a Fanconi anemia
